3-phosphoinositide-dependent protein kinase activity
Drosophila melanogaster, Gene Ontology annotations

Phosphatidylinositol-3-phosphate-dependent catalysis of the reaction: ATP + a protein = ADP + a phosphoprotein.

Identifier: GO:0004676
Synonyms: phosphatidylinositol-3-phosphate protein kinase activity
Parent terms: is a protein serine/threonine kinase activity
Aspect: molecular function
Evidence codes: IDA direct assay; TAS traceable author statement

Genes annotated directly (1):
- Pdk1 (Phosphoinositide-dependent kinase 1): enables, IDA PMID:9368760; TAS
